propanoate metabolic pathway
Homo sapiens, Rat Genome Database Pathway Ontology annotations

Those metabolic reactions involved in the synthesis, utilization and/or degradation of propanoate - any salt or ester of propanoic or propionic acid. Several propanoates are used in the food industry.

Identifier: PW:0000064
Parent terms: is a carbohydrate metabolic pathway
Evidence codes: EXP inferred from experiment; IEA electronic annotation

Genes annotated directly: EXP from SMPDB; IEA from KEGG (15):
- ABAT (4-aminobutyrate aminotransferase)
- ACACA (acetyl-CoA carboxylase alpha)
- ACADM (acyl-CoA dehydrogenase medium chain)
- ACAT1 (acetyl-CoA acetyltransferase 1)
- ACSS1 (acyl-CoA synthetase short chain family member 1)
- ACSS3 (acyl-CoA synthetase short chain family member 3)
- ALDH6A1 (aldehyde dehydrogenase 6 family member A1)
- ECHS1 (enoyl-CoA hydratase, short chain 1)
- HIBCH (3-hydroxyisobutyryl-CoA hydrolase)
- LDHAL6B (lactate dehydrogenase A like 6B)
- MCEE (methylmalonyl-CoA epimerase)
- MLYCD (malonyl-CoA decarboxylase)
- MMUT (methylmalonyl-CoA mutase)
- PCCA (propionyl-CoA carboxylase subunit alpha)
- PCCB (propionyl-CoA carboxylase subunit beta)

Genes annotated directly: EXP from SMPDB (4):
- BCKDHA (branched chain keto acid dehydrogenase E1 subunit alpha)
- BCKDHB (branched chain keto acid dehydrogenase E1 subunit beta)
- DBT (dihydrolipoamide branched chain transacylase E2)
- DLD (dihydrolipoamide dehydrogenase)

Genes annotated directly: IEA from KEGG (17):
- ACACB (acetyl-CoA carboxylase beta)
- ACAT2 (acetyl-CoA acetyltransferase 2)
- ACSS2 (acyl-CoA synthetase short chain family member 2)
- ALDH1B1 (aldehyde dehydrogenase 1 family member B1)
- ALDH2 (aldehyde dehydrogenase 2 family member)
- ALDH3A2 (aldehyde dehydrogenase 3 family member A2)
- ALDH7A1 (aldehyde dehydrogenase 7 family member A1)
- ALDH9A1 (aldehyde dehydrogenase 9 family member A1)
- EHHADH (enoyl-CoA hydratase and 3-hydroxyacyl CoA dehydrogenase)
- HADHA (hydroxyacyl-CoA dehydrogenase trifunctional multienzyme complex subunit alpha)
- LDHA (lactate dehydrogenase A)
- LDHAL6A (lactate dehydrogenase A like 6A)
- LDHB (lactate dehydrogenase B)
- LDHC (lactate dehydrogenase C)
- SUCLA2 (succinate-CoA ligase ADP-forming subunit beta)
- SUCLG1 (succinate-CoA ligase GDP/ADP-forming subunit alpha)
- SUCLG2 (succinate-CoA ligase GDP-forming subunit beta)
